Organism: Caenorhabditis elegans
Source: WormEnrichr library Phenotypes WormBase 2018
Set type: genes associated with a phenotype

Genes (13):
unc-89, eat-5, valv-1, smn-1, H30A04.2, egl-4, inx-6, eat-20, pha-2, eat-6, nanp-1, asp-1, mir-4932

Gene set: starved WBPhenotype:0000547
